Organism: Bos taurus
Source: Gene Ontology annotations
Aspect: cellular component
Evidence codes: IBA biological aspect of ancestor; IEA electronic annotation; ISS sequence or structural similarity

Genes annotated directly (4):
- ANAPC4 (anaphase promoting complex subunit 4): is active in, IBA
- FANCE (FA complementation group E): is active in, IEA
- MSX1 (msh homeobox 1): is active in, ISS
- NUP93 (nucleoporin 93): located in, ISS

Genes annotated directly: located in, IEA (8):
LMNB1, MAP2, NUP107, NUP153, NUP205, NUP98, PIAS1, TPR

Further genes annotated to more specific terms (11):
PCNA LMNTD2 PRR14 NARF LMNA LBR LMNB2 HLCS FAM111B RNF220 SUV39H1

GO term: nuclear periphery
The portion of the nuclear lumen proximal to the inner nuclear membrane.
Identifier: GO:0034399
Parent terms: is a cellular anatomical structure; part of nuclear lumen
Child terms with annotated genes: nuclear lamina (12)
